# Osteopathia striata cranial sclerosis

Organism: Homo sapiens
Source: Enrichr library Rare Diseases AutoRIF Gene Lists
Set type: genes associated with a disease
Resource: https://amp.pharm.mssm.edu/geneshot/

Genes (10):
MBP, LRP5, ASB12, APC, ARHGEF1, AMER1, MTMR8, ARHGEF9, HBM, RHO
